Set: Biogenic Amine Catabolic Process (GO:0042402)
Species: Homo sapiens
Database: Enrichr library GO Biological Process 2026
Set type: genes annotated to a Gene Ontology biological process
Resource: http://www.geneontology.org/

Genes (11):
- ALDH7A1 (aldehyde dehydrogenase 7 family member A1)
- CHDH (choline dehydrogenase)
- COMT (catechol-O-methyltransferase)
- DMGDH (dimethylglycine dehydrogenase)
- HNMT (histamine N-methyltransferase)
- MAOA (monoamine oxidase A)
- MAOB (monoamine oxidase B)
- PAOX (polyamine oxidase)
- SLC44A1 (solute carrier family 44 member 1)
- SMOX (spermine oxidase)
- TOMT (transmembrane O-methyltransferase)
